GO term: ribonucleoside-diphosphate reductase activity
Species: Sus scrofa
Database: Gene Ontology annotations
Description: Catalysis of the formation of 2'-deoxyribonucleoside diphosphate from ribonucleoside diphosphate, using either thioredoxin disulfide or glutaredoxin disulfide as an acceptor.
Identifier: GO:0061731
Synonyms: ribonucleoside 5'-diphosphate reductase activity; ribonucleotide diphosphate reductase activity
Parent terms: is a oxidoreductase activity, acting on CH or CH2 groups, disulfide as acceptor
Child terms with annotated genes: ribonucleoside-diphosphate reductase activity, thioredoxin disulfide as acceptor (4); ribonucleoside-diphosphate reductase activity, glutaredoxin disulfide as acceptor (1)
Aspect: molecular function
Evidence codes: IEA electronic annotation

Genes annotated directly (1):
- RRM1 (ribonucleotide reductase catalytic subunit M1): enables, IEA

Further genes annotated to more specific terms (3):
I3LV77, RRM2, RRM2B
